glucose mediated signaling pathway (GO:0010255)
Mus musculus, miEAA, GO Annotations indirect mature

microRNAs (1):
mmu-miR-124-3p
